Organism: Homo sapiens
Source: Harmonizome dataset Reactome Pathways 2014
Set type: pathway

Genes (87):
MCCC2 MTHFR SLC46A1 MMUT ABCC1 AOX1 PDXK DHFR MMAB ACP5 DHFR2 PPCDC MMACHC PDZD11 ABCD4 NMNAT2 SLC23A1 SLC25A16 PPCS CYP8B1 MMAA QPRT PRSS3 THTPA SLC19A2
AMN PCCA TCN2 CUBN FPGS CYB5A MOCS2 FLAD1 MTHFD1 MMADHC GSTO2 PANK3 MTR PANK1 SLC5A6 AASDHPPT MOCOS TPK1 NADK MTRR SLC2A1 LMBRD1 PRSS1 PCCB CD320
NADSYN1 PTGS2 RFK NMNAT3 GPHN NMNAT1 CYB5R3 TCN1 NAMPT CTRB2 BTD PANK2 SLC52A3 PANK4 NFS1 ENPP1 ACACA PNPO CTRB1 MOCS1 ACACB SHMT1 GSTO1 FASN COASY
PC NAPRT MCCC1 CBLIF SLC25A32 HLCS PTGIS SLC23A2 SLC2A3 SLC19A1 MOCS3 SLC19A3

Set: Metabolism of vitamins and cofactors
Link: http://www.reactome.org/PathwayBrowser/#/R-HSA-196854
